# Ridine-5-carboxylic acid ethyl ester

Organism: Homo sapiens
Source: Probes & Drugs

Targets (16):
- GABRA1 (gamma-aminobutyric acid type A receptor subunit alpha1): biochemical pActivity 7.1
- GABRB2 (gamma-aminobutyric acid type A receptor subunit beta2): biochemical pActivity 7.1
- GABRB3 (gamma-aminobutyric acid type A receptor subunit beta3): biochemical pActivity 7.1
- GABRB1 (gamma-aminobutyric acid type A receptor subunit beta1): biochemical pActivity 7.1
- GABRA4 (gamma-aminobutyric acid type A receptor subunit alpha4): biochemical pActivity 7.1
- GABRQ (gamma-aminobutyric acid type A receptor subunit theta): biochemical pActivity 7.1
- GABRD (gamma-aminobutyric acid type A receptor subunit delta): biochemical pActivity 7.1
- GABRA2 (gamma-aminobutyric acid type A receptor subunit alpha2): biochemical pActivity 7.1
- GABRG1 (gamma-aminobutyric acid type A receptor subunit gamma1): biochemical pActivity 7.1
- GABRG2 (gamma-aminobutyric acid type A receptor subunit gamma2): biochemical pActivity 7.1
- GABRA5 (gamma-aminobutyric acid type A receptor subunit alpha5): biochemical pActivity 7.1
- GABRA6 (gamma-aminobutyric acid type A receptor subunit alpha6): biochemical pActivity 7.1
- GABRA3 (gamma-aminobutyric acid type A receptor subunit alpha3): biochemical pActivity 7.1
- GABRG3 (gamma-aminobutyric acid type A receptor subunit gamma3): biochemical pActivity 7.1
- GABRE (gamma-aminobutyric acid type A receptor subunit epsilon): biochemical pActivity 7.1
- GABRP (gamma-aminobutyric acid type A receptor subunit pi): biochemical pActivity 7.1
